Decidual cell:Blood
Homo sapiens, Enrichr library CellMarker Augmented 2021

Set type: marker genes of a cell type
Resource: http://biocc.hrbmu.edu.cn/CellMarker/

Genes (97):
- CASP4 (caspase 4)
- APOL1 (apolipoprotein L1)
- TAP1 (transporter 1, ATP binding cassette subfamily B member)
- CXCL16 (C-X-C motif chemokine ligand 16)
- NFKB2 (nuclear factor kappa B subunit 2)
- HLA-E (major histocompatibility complex, class I, E)
- IFIH1 (interferon induced with helicase C domain 1)
- ANXA11 (annexin A11)
- GBP2 (guanylate binding protein 2)
- LAMB3 (laminin subunit beta 3)
- CXCL2 (C-X-C motif chemokine ligand 2)
- GBP1 (guanylate binding protein 1)
- CEBPD (CCAAT enhancer binding protein delta)
- TRADD (TNFRSF1A associated via death domain)
- GADD45B (growth arrest and DNA damage inducible beta)
- LRP10 (LDL receptor related protein 10)
- B4GALT1 (beta-1,4-galactosyltransferase 1)
- C3 (complement C3)
- CCL20 (C-C motif chemokine ligand 20)
- TMBIM1 (transmembrane BAX inhibitor motif containing 1)
- NFE2L2 (NFE2 like bZIP transcription factor 2)
- TAPBP (TAP binding protein)
- BCL3 (BCL3 transcription coactivator)
- ICAM1 (intercellular adhesion molecule 1)
- TNFRSF14 (TNF receptor superfamily member 14)
- IL4R (interleukin 4 receptor)
- IRAK2 (interleukin 1 receptor associated kinase 2)
- ZFP36L1 (ZFP36 like 1 zinc finger CCCH-type)
- NR4A2 (nuclear receptor subfamily 4 group A member 2)
- ZC3H12A (zinc finger CCCH-type containing 12A)
- PARP9 (poly(ADP-ribose) polymerase family member 9)
- KLF10 (KLF transcription factor 10)
- S100A11 (S100 calcium binding protein A11)
- IRF9 (interferon regulatory factor 9)
- PARP12 (poly(ADP-ribose) polymerase family member 12)
- CD68 (CD68 molecule)
- S100A6 (S100 calcium binding protein A6)
- JUNB (JunB proto-oncogene, AP-1 transcription factor subunit)
- IL1RN (interleukin 1 receptor antagonist)
- LGALS3 (galectin 3)
- PRDM1 (PR/SET domain 1)
- CSF1 (colony stimulating factor 1)
- DUSP10 (dual specificity phosphatase 10)
- CD55 (CD55 molecule (Cromer blood group))
- ARRDC2 (arrestin domain containing 2)
- SOCS3 (suppressor of cytokine signaling 3)
- NFKB1 (nuclear factor kappa B subunit 1)
- OAS3 (2'-5'-oligoadenylate synthetase 3)
- GBP3 (guanylate binding protein 3)
- RELA (RELA proto-oncogene, NF-kB subunit)
- SAMD9L (sterile alpha motif domain containing 9 like)
- IL15RA (interleukin 15 receptor subunit alpha)
- EGR2 (early growth response 2)
- STAT6 (signal transducer and activator of transcription 6)
- TCIRG1 (T cell immune regulator 1, ATPase H+ transporting V0 subunit a3)
- SAT1 (spermidine/spermine N1-acetyltransferase 1)
- NFKBIZ (NFKB inhibitor zeta)
- IER3 (immediate early response 3)
- NR1D1 (nuclear receptor subfamily 1 group D member 1)
- TNFAIP3 (TNF alpha induced protein 3)
- KLF6 (KLF transcription factor 6)
- TNIP1 (TNFAIP3 interacting protein 1)
- ANXA1 (annexin A1)
- CTSB (cathepsin B)
- APOL3 (apolipoprotein L3)
- RUNX1 (RUNX family transcription factor 1)
- NFKBIA (NFKB inhibitor alpha)
- HLA-F (major histocompatibility complex, class I, F)
- CD44 (CD44 molecule (IN blood group))
- EGR3 (early growth response 3)
- CSRNP1 (cysteine and serine rich nuclear protein 1)
- SP100 (SP100 nuclear body protein)
- CASP1 (caspase 1)
- TNFSF10 (TNF superfamily member 10)
- MVP (major vault protein)
- DUSP5 (dual specificity phosphatase 5)
- AHNAK (AHNAK nucleoprotein)
- TICAM1 (TIR domain containing adaptor molecule 1)
- TYMP (thymidine phosphorylase)
- HERPUD1 (homocysteine inducible ER protein with ubiquitin like domain 1)
- CEBPB (CCAAT enhancer binding protein beta)
- BHLHE40 (basic helix-loop-helix family member e40)
- IL1R1 (interleukin 1 receptor type 1)
- ZFP36 (ZFP36 zinc finger CCCH-type)
- FOSL2 (FOS like 2, AP-1 transcription factor subunit)
- SUSD6 (sushi domain containing 6)
- DUSP1 (dual specificity phosphatase 1)
- EPAS1 (endothelial PAS domain protein 1)
- PFKFB3 (6-phosphofructo-2-kinase/fructose-2,6-biphosphatase 3)
- CXCL8 (C-X-C motif chemokine ligand 8)
- AHR (aryl hydrocarbon receptor)
- BIRC3 (baculoviral IAP repeat containing 3)
- ADGRE5 (adhesion G protein-coupled receptor E5)
- SGK1 (serum/glucocorticoid regulated kinase 1)
- MAP3K8 (mitogen-activated protein kinase kinase kinase 8)
- NDRG1 (N-myc downstream regulated 1)
- SH3TC1 (SH3 domain and tetratricopeptide repeats 1)
